Organism: Caenorhabditis elegans
Source: WormBase phenotype annotations

Genes whose perturbation gives this phenotype (6):
- nmy-2 (Myosin-11): (allele) WBPaper00035593
- mlc-4 (Myosin regulatory light chain): (RNAi) WBPaper00003624
- spe-44 (Transcription regulator spe-44): (allele) WBPaper00041071
- his-57 (Histone H2A): (RNAi) WBPaper00003975
- klp-12 (Kinesin-like protein klp-12): (RNAi) WBPaper00003975
- cyk-4 (Rac GTPase-activating protein 1): (RNAi) WBPaper00044595

Further genes annotated to more specific terms (53):
air-1, air-2, bir-1, C17G10.13, car-1, cdc-14, cgh-1, cks-1, cpsf-2, cyb-3, cyp-31A2, dhc-1, dut-1, eftu-2, gfat-2, gpr-1, gpr-2, him-10, K07C11.11, knl-3, lin-5, mbk-2, mcm-6, mix-1, npp-9,
pcn-1, ptr-2, puf-3, puf-5, puf-6, puf-7, pygl-1, rack-1, ran-1, rfc-4, rfl-1, rga-3, rnr-2, rsa-1, ruvb-2, sds-22, sep-1, smc-4, spd-2, spd-5, syf-1, T10B5.3, taf-5, tbg-1, vrk-1,
zen-4, ZK1127.5, zyg-11

Phenotype: cytokinesis failure
Cells attempt to divide but fail to form two daughter cells.
Identifier: WBPhenotype:0002391
Parent terms: is a cytokinesis variant
Child terms with annotated genes: cytokinesis fails early emb (54)
